Disease: Congenital hypofibrinogenemia
Species: Homo sapiens
Database: DisGeNET, all sources
UMLS: C2584774
Class: Disease or Syndrome

Score 0.3 or more (4):
- FGA (fibrinogen alpha chain)
- FGB (fibrinogen beta chain)
- FGG (fibrinogen gamma chain)
- ABCB11 (ATP binding cassette subfamily B member 11)

Score below 0.1, mostly text-mined (2):
COX8A, FCGRT
